# Mesenchymal cells, Breast

Organism: Mus musculus
Source: singleCellBase
Tissue: Breast

Markers, PMID 33024122 (2):
- Ddr2 (discoidin domain receptor family, member 2)
- Vim (vimentin)

Papers: Adaptation and selection shape clonal evolution of tumors during residual disease and recurrence
